Organism: Saccharomyces cerevisiae S288C
Source: Gene Ontology annotations
Aspect: molecular function
Evidence codes: IDA direct assay

Genes annotated directly (1):
- FET3 (ferroxidase FET3): enables, IDA (has input copper(1+)) PMID:14623105

Further genes annotated to more specific terms (3):
FET5, GMC1, YFH1

GO term: oxidoreductase activity, acting on metal ions, oxygen as acceptor
Catalysis of an oxidation-reduction in which the oxidation state of metal ion is altered and oxygen acts as an electron acceptor.
Identifier: GO:0016724
Parent terms: is a oxidoreductase activity, acting on metal ions
Child terms with annotated genes: ferroxidase activity (4)
